MHC class 1 deficiency
Homo sapiens, Enrichr library Rare Diseases GeneRIF Gene Lists

Set type: genes associated with a disease
Resource: https://www.ncbi.nlm.nih.gov/gene/about-generif

Genes (52):
AIMP1, AURKA, B2M, C4A, C4B, CD274, CD4, CD40, CD40LG, CIITA, CYP21A1P, CYP21A2, DICER1, DNMT1, DNMT3A, DYSF, ERAP2, FCGRT, HCRT, HFE, HLA-DQA1, HLA-DQB1, HLA-DRB1, IFI30, IK,
IL3, KIR2DL1, KLRA1P, KLRK1, LILRB1, LILRB3, LILRB4, MTOR, NLRP12, PPARG, RASA1, RBBP4, RFX6, RFX7, RFXANK, SLAMF6, STAT1, TAP1, TAP2, TAPBP, TNF, TPP2, TYRP1, ULBP2, UNC93B1,
VTCN1, XBP1
